microRNA set: ATPIF1
Species: Homo sapiens
Database: miEAA, NPInter mature

microRNAs (57):
hsa-miR-3152-3p, hsa-miR-199a-3p, hsa-miR-887-3p, hsa-miR-597-5p, hsa-miR-4307, hsa-miR-548p, hsa-miR-205-3p, hsa-miR-609, hsa-miR-425-3p, hsa-miR-298, hsa-miR-2117, hsa-miR-500a-3p, hsa-miR-876-3p, hsa-miR-223-3p, hsa-miR-320c, hsa-miR-1197, hsa-miR-629-3p, hsa-miR-4273, hsa-miR-199b-3p, hsa-miR-513c-5p, hsa-miR-125a-3p, hsa-miR-1976, hsa-miR-1248, hsa-miR-1266-5p, hsa-miR-330-3p,
hsa-miR-615-3p, hsa-miR-22-3p, hsa-miR-24-2-5p, hsa-miR-9-3p, hsa-miR-374b-3p, hsa-miR-4325, hsa-miR-488-3p, hsa-miR-575, hsa-miR-3126-3p, hsa-miR-607, hsa-miR-29b-2-5p, hsa-miR-545-3p, hsa-miR-1202, hsa-miR-1272, hsa-miR-3138, hsa-miR-421, hsa-miR-455-3p, hsa-miR-412-3p, hsa-miR-548a-5p, hsa-miR-103a-2-5p, hsa-miR-374a-3p, hsa-miR-525-3p, hsa-miR-183-3p, hsa-miR-1305, hsa-miR-759,
hsa-miR-320a-3p, hsa-miR-181a-2-3p, hsa-miR-520a-3p, hsa-miR-320d, hsa-miR-324-3p, hsa-miR-320b, hsa-miR-1206
